Disease: Fetal Growth Retardation
Species: Homo sapiens
Database: DisGeNET, all sources
UMLS: C0015934
Class: Disease or Syndrome

Score 0.3 or more (27):
IGF2, IGF1R, NOS3, AGT, COMT, SAMD9, HSD11B2, IGF1, ORC1, NSD2, GINS1, REN, MMP2, CTH, GLUD1, PDX1, ACTA2, ATP5F1A, DES, MNX1, LEP, PTPN11, RBP1, SOD1, DLK1,
SIN3A, LINC00908

Score 0.1 to 0.3 (485):
BCL2, ACE, PPARG, AGTR1, CASP3, NR3C1, IGF2R, NFE2L2, SLC2A1, ADIPOQ, APOE, IGFBP3, PTGS2, AGTR2, BAX, CYP1A1, HADHA, MUC2, DNMT1, IRS1, SLC2A3, SLC38A2, ARG1, ATP5F1B, BMP4,
CAD, COL2A1, CPS1, CYP11A1, CYP11B1, DNMT3B, DUSP1, DUSP5, FLT1, G6PC1, GHSR, GRIA1, GRIN2A, GRIN2B, HDAC1, HDAC2, MDM2, MECP2, MUC1, MUC4, NOS1, NOS2, OTC, PCK1, ABCB1,
PTGER3, SLC2A2, SREBF1, STAR, TFF3, IRS2, PPARGC1A, UNC13A, ADIPOR1, GHRL, ADIPOR2, CDKN1C, ELN, INSR, PLAGL1, STOX1, GCK, HOXD13, MAPK1, STAT3, TERC, CUL7, BCS1L, BUB1B, FBN1,
FGFR1, GLI2, LMNA, PAH, RB1, SLC20A2, TBCE, TGIF1, HMGA2, SMC3, EIF2AK3, CORIN, ATP6V0A2, GPKOW, HYMAI, XYLT1, STRA6, CCDC8, H19, RNU4ATAC, AARS1, ABCB7, JAG1, ARCN1, ARVCF,
ATP6V1A, ATP6V1E1, ATP7A, ATR, BCR, BLK, BLM, BRCA1, BRAF, BRCA2, BUB1, CDC6, CEL, CENPE, CHRNA1, CHRND, CHRNG, ERCC8, CLCN7, CRKL, NKX2-5, CTBP1, CTNND2, DDX11, DHCR7,
DHCR24, DKC1, SLC26A2, DYRK1A, ERCC1, ERCC2, ERCC3, ERCC4, ERCC5, ERCC6, EVC, F2, F5, FANCA, FANCC, FANCD2, FANCE, FANCB, FANCF, FANCG, FKTN, FGF8, FGFR3, FLI1, FLNB,
FMR1, AFF2, FUT8, GAS1, GATA4, GATA6, GBA1, GDF1, GJA5, GLI1, GLI3, GP1BB, GTF2E2, HADH, HNF4A, IARS1, IGFBP1, IGHMBP2, INS, ITPA, KCNJ11, KIF5C, LETM1, LFNG, LIFR,
LIG4, SMAD4, MCM4, MCM5, KMT2A, MTHFR, MT-ND1, MT-ND2, MT-ND3, TRIM37, MUSK, MYH3, MYOD1, NBN, NDUFA1, NDUFA6, NDUFA10, NDUFB3, NDUFB9, NDUFB10, NDUFS1, NDUFS2, NDUFS3, NDUFV1, NDUFS4,
NDUFS6, NDUFS8, NDUFV2, NEUROD1, NODAL, NOTCH1, NUP88, ORC4, P4HB, PARN, PAX4, PCNT, PDE4D, PDE6D, PDGFB, PDGFRB, PGF, PIK3R1, EXOSC9, POLA1, POLE, PRKAR1A, PRPS1, PSPH, PTCH1,
PEX2, PEX5, PYCR1, ALDH18A1, RAD21, RAD51, RAD51C, RAF1, RAPSN, RARB, RBBP8, DPF2, RPL10, RPL11, RPS19, RREB1, SC5D, SDHA, SDHB, SDHD, SHH, SIX3, SKIC2, SMARCA2, SMARCA4,
SMARCB1, SMARCC2, SMARCE1, SNRPB, SON, SOX4, SOX11, ABCC8, TAF1, TALDO1, TBX1, TBX6, HNF1A, CRIPTO, TERT, TFAM, TFAP2A, TNF, TOP3A, TUFM, HIRA, UFD1, SLC35A2, KDM6A, VEGFA,
WHCR, NELFA, WNT7A, XRCC2, XRCC4, YY1, ZIC2, PCGF2, RNF113A, RBM10, SMC1A, LAGE3, ARID1A, CDC45, KLF11, CDK10, FOXH1, PLOD3, SEMA5A, CTDP1, BUB3, XPR1, TRIP13, COG1, RECQL4,
TBX4, SEC24C, SKIC3, CEP57, SEMA3E, PTDSS1, SEC24D, FIG4, WASHC5, KIF14, HDAC6, TSFM, BCAP31, SLC25A13, COQ7, SF3B4, ZMPSTE24, TRAIP, WARS2, CITED2, MAD2L2, COG5, RNASEH2A, DLL3, PLK4,
SIX2, WDR4, CPLX1, SRCAP, POLR3A, PUF60, RAB3GAP1, RAB18, CEP152, CNOT1, OBSL1, LARS2, ZFPM2, TGDS, LEMD3, ORC6, RAB3GAP2, NIPBL, COG4, RTTN, NDUFAF3, APPL1, TCTN3, PHGDH, TINF2,
TUBGCP4, COQ2, DLL1, NDUFAF4, UBE2T, SEC61A1, SLC25A24, PSAT1, DONSON, SMARCAL1, CDON, TPRKB, GMNN, MLXIPL, NDUFAF1, NIN, TMEM216, PCDH12, TIMMDC1, MBTPS2, DYNC2LI1, OTUD6B, SUFU, RTEL1, FGFRL1,
RIPK4, WNT4, NDUFB11, NDE1, PIGG, NSUN2, NCAPG2, MKS1, TMEM70, FANCL, WRAP53, RFWD3, SETD5, FANCI, NOP10, FOXRED1, CHD7, FLVCR2, OSGEP, NHP2, HHAT, NUP133, MCTP2, CPAP, TMEM126B,
HDAC8, KLHL7, ALG1, FAM20C, COQ9, PDSS2, NUP107, ADGRG6, TTC7A, GATAD2B, MYORG, ARID1B, COG6, FANCM, ALX4, TRAPPC11, PIEZO2, FAM111A, ZNF335, IFIH1, ACD, ALG8, FTO, NDUFAF5, USB1,
PALB2, DHDDS, STN1, CTC1, CEP290, NUBPL, CDT1, CDCA7, BRIP1, ATRIP, UQCC2, SLX4, HES7, GTPBP3, PPP1R15B, WDR73, DISP1, TUBGCP6, GFM1, PNPT1, NEK9, NDUFAF2, COG7, CCNQ, TP53RK,
NUS1, SFXN4, NDUFA11, TBC1D20, DNAJC19, EVC2, DNAJC21, RIPPLY2, MPLKIP, NKX2-6, GATA5, B3GLCT, MESP2, CKAP2L, ARL6IP6, ESCO2, VPS13B, BMPER, GLIS3, ASXL1, ARID2, UBR1, IBA57, STT3B, TAPT1,
HYLS1, JMJD1C, RFX6, KANSL1, DOK7, ZFP57, CTU2, NDUFS7, GTF2H5, SDHAF1

Score below 0.1, mostly text-mined (525):
MTOR, PAPPA, AFP, GH1, HIF1A, TP53, PHLDA2, AGA, EDN1, RNU1-4, PDE5A, CRP, EGF, GFAP, HLX, IL6, SERPINE1, LGALS13, ERVW-1, PROK1, MIR518B, ANGPT2, CRH, CYP17A1, DLX3,
ESRRG, FGR, GNAS, HMOX1, LPL, MMP9, PEG3, SLC2A4, XBP1, RASSF1, FBXW8, RNU1-1, ACE2, ESX1, MIR525, MIMT1, OCLN, ABO, ACTB, AGER, AIF1, ANG, FAS, BDNF, CASP9,
CCK, CYP7A1, DCN, EDNRB, EGFR, ENG, EPAS1, EPO, GABPA, GRB10, GTF2H1, HGF, HSPA4, IFNG, IL1B, IL4, CXCL8, IL10, KDR, LCN2, MPI, NPY, NPPC, SERPINB2, PDK1,
PIGF, PIK3CA, PIK3CB, PIK3CD, PIK3CG, PLAG1, POR, PPARA, PRKAA1, PRL, PTHLH, PTX3, S100B, SLC7A1, SLC16A2, SOD2, SRY, TBXA2R, UROD, VCAM1, VDR, VWF, ADAM12, BECN1, SQSTM1,
FSTL3, NOD1, KHDRBS1, PLAC1, ATF6, PEG10, SIRT1, NUP62, SETD2, GAL, DCTN4, PAPPA2, SESN2, NLRP7, RTL1, MIR122, MIR149, MIR424, POTEF, SERPINA3, ACACA, ACR, ACP1, ACTA1, ACVRL1,
PLIN2, ADH1B, ADM, AFM, NR0B1, AKT1, ALB, ALDH1A1, ALDH2, ALDH3A1, AKR1B1, ANGPT1, ANPEP, ANXA1, ANXA5, APOB, APOH, AR, ABCC6, ARG2, RHOA, ARNT, ASNS, ASS1, ASTN1,
SERPINC1, ATF3, ATF4, ATM, ATP1A1, ATP2B2, ATP2B3, AVP, B2M, BAD, BCKDHA, BGN, BHMT, C1QBP, C5, CALD1, CALR, CAT, CD8A, CD34, CD36, SCARB1, CD40, CD74, CDC42,
CDKN2A, CMM, CNP, COX4I1, CPT1A, CPT2, ATF2, CRHR1, CRK, CRYZ, MAPK14, CSH1, CSH2, CCN2, CTNNB1, CTSD, CYP2E1, DECR1, NQO1, DLAT, DLX4, DLX5, DRD2, DRD4, RCAN1,
DUSP9, E2F3, ELANE, ELF5, EMP2, EPHB2, ESR2, F2R, F3, FABP7, FCGR1A, FCGR1BP, FCN2, FGF1, FOXC1, FOXO1, FLT4, FN1, FOLR1, FOS, FOSB, GALK1, GAP43, GAPDH, GATA2,
GATA3, GCHFR, GDF9, GHR, GPC3, GLS, GLRX, GLUL, GOT1, GPI, GPER1, GPX1, GRP, GSR, HAS2, HCRT, CFH, HK1, HLA-DQA1, HLA-G, HMGB3, HOXB7, HPGD, HPT, HRG,
HSD17B1, HSPA5, HSPB1, HSPB2, HSP90AA1, HSPD1, IFNAR1, IHH, IL1A, IL12A, IL17A, IL18, IDO1, ING2, INHA, INHBA, INSL4, INSRR, JUN, JUNB, JUND, KCNA5, KCNK3, KISS1, KLRB1,
KNG1, KRT7, LAMA4, LDHC, LDLR, LEPR, LGALS1, LGALS2, LGALS3, LPA, LRP2, TACSTD2, MAG, MAS1, MAT1A, MBL2, MCL1, DNAJB9, MEST, MET, MME, MMP14, MNAT1, MPO, CITED1,
MT-ATP6, MT-CO1, MTHFD1, MTM1, MT-ND6, RNR2, NELL1, NFIA, NFE2, NTF4, NTRK1, OGDH, PAEP, PAK3, PAX6, PAX7, PBX1, PDGFRA, PECAM1, PEX14, PFKFB2, PGR, PKD2, PLCG1, PLG,
PON2, PON3, PRKAA2, PRKAB1, PRKCA, MAPK3, MAPK6, MAPK8, MAP2K1, PRNP, PROS1, MASP1, PSG5, PTEN, RAB3A, RAC1, RARRES1, RBP4, RELA, RPS6KB1, CCL2, SDC1, SFRP1, SGK1, SHOX,
SLC1A4, SLC5A3, SLC6A3, SLC6A4, SLC6A6, SLC15A1, SLPI, SOAT1, TRIM21, SST, STAT5B, SYT1, TACR3, HNF1B, TCF7, TDO2, TEK, TFPI, TGFB1, TGFB3, THBD, THBS1, TIMP1, TLR4, TMPO,
TPH1, CRISP2, TXN, UCP3, UGDH, UPP1, VAV1, WNT1, WNT2, YWHAZ, LRP8, AIMP2, TFPI2, PDHX, FZD4, GCM1, FCN3, RIPK1, NRP1, CDK5R1, HSPB3, CLIC3, CLDN1, AIFM1, SLC16A7,
SLC33A1, TRIP11, KL, LIPG, GRAP2, NTN1, ABCG2, ROCK2, GAL3ST1, H6PD, ABCG1, BMS1, TNFSF15, PPP4R1, NR1H3, CALCRL, RAMP2, RAMP1, RAMP3, AKR1A1, NDRG1, SLC35A1, ERN2, AHSA1, SLCO1B1,
LBX1, NFAT5, NES, PROKR1, KCNQ1OT1, OIP5, ATG14, CARD8, SIRT2, DKK1, CYFIP1, DDAH1, HSPBP1, RNF19A, POLDIP2, HAVCR1, MRPS28, SLC27A6, SLC2A8, MBL3P, ATL1, CRYL1, HSPA14, CPA4, AHSP,
TNFRSF12A, GDE1, TLR9, PDP1, CASZ1, SLC38A4, LGR4, MEG3, ZNF331, RETN, STOX2, CHPT1, IFT80, GORASP1, SMYD3, BCL11B, WNK1, FSD1, VTCN1, LIN28A, ADM2, TXNDC5, FSD1L, SYVN1, SPZ1,
MFSD2A, WDR20, CDCA5, DBA2, CPXM2, TPH2, NIPA1, SLC43A2, PROKR2, LRRC15, UPRT, PDIK1L, ASPRV1, SLC2A12, CENPV, PRSS55, PCSK9, LAMA1, UNC80, ZACN, SLC27A1, LIN28B, ERVFRD-1, MIRLET7D, MIR10B,
MIR141, MIR150, MIR17, MIR18A, MIR195, MIR206, MIR210, MIR214, MIR22, MIR29A, MIR34A, MIR342, MIR526B, MIR519D, MIR499A, MIR574, FCGR1CP, AGA3, LINC01672, PGR-AS1, LINC02210-CRHR1, H19-ICR, UPK3B, CST12P, H3P10
